# atii

Organism: Homo sapiens
Source: Harmonizome dataset GeneRIF Biological Term Annotations
Set type: biological term
Association: gene-biological term associations from literature-supported statements describing functions of genes
Measurement: association by literature curation

Genes (10):
- AGT (angiotensinogen)
- AGTR1 (angiotensin II receptor type 1)
- IGF1R (insulin like growth factor 1 receptor)
- MAPK1 (mitogen-activated protein kinase 1)
- MAPK3 (mitogen-activated protein kinase 3)
- SCNN1A (sodium channel epithelial 1 subunit alpha)
- TFAP2A (transcription factor AP-2 alpha)
- TLR2 (toll like receptor 2)
- TLR4 (toll like receptor 4)
- VEGFA (vascular endothelial growth factor A)
